Organism: Homo sapiens
Source: Enrichr library Rare Diseases GeneRIF Gene Lists
Set type: genes associated with a disease
Resource: https://www.ncbi.nlm.nih.gov/gene/about-generif

Genes (55):
- KLF1 (KLF transcription factor 1)
- STAT5A (signal transducer and activator of transcription 5A)
- BCL11A (BCL11 transcription factor A)
- RASA4 (RAS p21 protein activator 4)
- TET2 (tet methylcytosine dioxygenase 2)
- DNMT3A (DNA methyltransferase 3 alpha)
- RUNX1 (RUNX family transcription factor 1)
- GATA2 (GATA binding protein 2)
- RAF1 (Raf-1 proto-oncogene, serine/threonine kinase)
- TP53 (tumor protein p53)
- FLT3 (fms related receptor tyrosine kinase 3)
- JUN (Jun proto-oncogene, AP-1 transcription factor subunit)
- BRAF (B-Raf proto-oncogene, serine/threonine kinase)
- JAK3 (Janus kinase 3)
- SPECC1 (sperm antigen with calponin homology and coiled-coil domains 1)
- LIN28B (lin-28 RNA binding posttranscriptional regulator B)
- CREB1 (cAMP responsive element binding protein 1)
- RASA1 (RAS p21 protein activator 1)
- EZH2 (enhancer of zeste 2 polycomb repressive complex 2 subunit)
- SHOC2 (SHOC2 leucine rich repeat scaffold protein)
- AKT1 (AKT serine/threonine kinase 1)
- SRSF2 (serine and arginine rich splicing factor 2)
- PIK3CA (phosphatidylinositol-4,5-bisphosphate 3-kinase catalytic subunit alpha)
- SETBP1 (SET binding protein 1)
- STAT3 (signal transducer and activator of transcription 3)
- HRAS (HRas proto-oncogene, GTPase)
- CSF2 (colony stimulating factor 2)
- PTPN11 (protein tyrosine phosphatase non-receptor type 11)
- SPRED1 (sprouty related EVH1 domain containing 1)
- SIPA1 (signal-induced proliferation-associated 1)
- NRAS (NRAS proto-oncogene, GTPase)
- AKAP12 (A-kinase anchoring protein 12)
- MIR34B (microRNA 34b)
- MIR150 (microRNA 150)
- JAK2 (Janus kinase 2)
- NF1 (neurofibromin 1)
- NACA (nascent polypeptide associated complex subunit alpha)
- MIRLET7A1 (microRNA let-7a-1)
- CTLA4 (cytotoxic T-lymphocyte associated protein 4)
- ASXL1 (ASXL transcriptional regulator 1)
- CSF3R (colony stimulating factor 3 receptor)
- RRAS (RAS related)
- CBL (Cbl proto-oncogene)
- PIK3CD (phosphatidylinositol-4,5-bisphosphate 3-kinase catalytic subunit delta)
- RIT1 (Ras like without CAAX 1)
- CREBBP (CREB binding lysine acetyltransferase)
- KRAS (KRas proto-oncogene, GTPase)
- ANXA2 (annexin A2)
- MIR183 (microRNA 183)
- SUZ12 (SUZ12 polycomb repressive complex 2 subunit)
- SOS1 (SOS Ras/Rac guanine nucleotide exchange factor 1)
- THBD (thrombomodulin)
- PTEN (phosphatase and tensin homolog)
- LYN (LYN proto-oncogene, Src family tyrosine kinase)
- CALR (calreticulin)

Gene list: Juvenile myelomonocytic leukemia
